GO term: broad specificity oxidative DNA demethylase activity
Species: Caenorhabditis elegans
Database: Gene Ontology annotations
Description: Catalysis of the reaction: a methylated nucleobase within DNA + 2-oxoglutarate + O2 = a nucleobase within DNA + formaldehyde + succinate + CO2. Catalyzes oxidative demethylation of the DNA base lesions N1- methyladenine, N3-methylcytosine, N1-methylguanine, and N3- methylthymine. Can also act of RNA.
Identifier: GO:0035516
Synonyms: 2-oxoglutarate-dependent DNA demethylase
Parent terms: is a 2-oxoglutarate-dependent dioxygenase activity; is a DNA demethylase activity
Aspect: molecular function
Evidence codes: IBA biological aspect of ancestor

Genes annotated directly (1):
- alkb-1 (Fe2OG dioxygenase domain-containing protein): enables, IBA
